Organism: Macaca mulatta
Source: Gene Ontology annotations
Aspect: molecular function
Evidence codes: IEA electronic annotation

Genes annotated directly (2):
- A0A1D5QVF7: enables, IEA
- DDT: enables, IEA

GO term: D-dopachrome decarboxylase activity
Catalysis of the reaction: D-dopachrome + H+ = 5,6-dihydroxyindole + CO2.
Identifier: GO:0033981
Synonyms: dopachrome decarboxylase activity
Parent terms: is a carboxy-lyase activity
